# Gap junction

Organism: Mus musculus
Source: miEAA, KEGG mature

microRNAs (128):
mmu-let-7b-5p mmu-miR-105 mmu-miR-1192 mmu-miR-1195 mmu-miR-1199-5p mmu-miR-124-3p mmu-miR-126a-5p mmu-miR-129-5p mmu-miR-133a-3p mmu-miR-136-5p mmu-miR-142a-3p mmu-miR-143-3p mmu-miR-145a-5p mmu-miR-149-5p mmu-miR-150-5p mmu-miR-155-5p mmu-miR-15a-5p mmu-miR-17-5p mmu-miR-181a-5p mmu-miR-182-5p mmu-miR-185-5p mmu-miR-187-3p mmu-miR-1896 mmu-miR-1898 mmu-miR-190a-5p
mmu-miR-1927 mmu-miR-1954 mmu-miR-19b-3p mmu-miR-1a-3p mmu-miR-1b-5p mmu-miR-203-3p mmu-miR-206-3p mmu-miR-207 mmu-miR-219a-5p mmu-miR-222-3p mmu-miR-223-3p mmu-miR-24-3p mmu-miR-26a-5p mmu-miR-291a-3p mmu-miR-294-3p mmu-miR-295-3p mmu-miR-297a-5p mmu-miR-297b-3p mmu-miR-297b-5p mmu-miR-297c-5p mmu-miR-298-5p mmu-miR-29a-3p mmu-miR-29b-1-5p mmu-miR-301b-3p mmu-miR-302a-3p
mmu-miR-302b-3p mmu-miR-302d-3p mmu-miR-3064-5p mmu-miR-3085-3p mmu-miR-3086-3p mmu-miR-3088-3p mmu-miR-3089-5p mmu-miR-3097-3p mmu-miR-3098-3p mmu-miR-30a-5p mmu-miR-30c-5p mmu-miR-30e-5p mmu-miR-31-5p mmu-miR-3110-5p mmu-miR-324-3p mmu-miR-329-3p mmu-miR-335-3p mmu-miR-340-5p mmu-miR-346-5p mmu-miR-3473a mmu-miR-34b-5p mmu-miR-3572-3p mmu-miR-362-3p mmu-miR-362-5p mmu-miR-378a-3p
mmu-miR-3960 mmu-miR-3971 mmu-miR-425-5p mmu-miR-433-3p mmu-miR-451a mmu-miR-466a-3p mmu-miR-466b-3p mmu-miR-466c-3p mmu-miR-466d-3p mmu-miR-466d-5p mmu-miR-466e-3p mmu-miR-466f-3p mmu-miR-466i-3p mmu-miR-466i-5p mmu-miR-466k mmu-miR-466l-5p mmu-miR-466m-3p mmu-miR-466n-3p mmu-miR-466o-3p mmu-miR-466p-3p mmu-miR-466q mmu-miR-467f mmu-miR-467g mmu-miR-495-3p mmu-miR-5101
mmu-miR-511-5p mmu-miR-5125 mmu-miR-5127 mmu-miR-541-5p mmu-miR-665-3p mmu-miR-669a-3-3p mmu-miR-669a-3p mmu-miR-669f-3p mmu-miR-669g mmu-miR-669m-3p mmu-miR-669o-3p mmu-miR-683 mmu-miR-692 mmu-miR-694 mmu-miR-709 mmu-miR-717 mmu-miR-741-3p mmu-miR-743a-3p mmu-miR-743b-3p mmu-miR-758-3p mmu-miR-7a-1-3p mmu-miR-7a-2-3p mmu-miR-7b-5p mmu-miR-876-5p mmu-miR-882
mmu-miR-883a-3p mmu-miR-883b-3p mmu-miR-9-5p
